# Xeroderma pigmentosum-Cockayne syndrome complex ORPHA:220295

Organism: Homo sapiens
Source: Enrichr library Orphanet Augmented 2021
Set type: genes associated with a disease
Resource: http://www.orphadata.org/

Genes (104):
- ERCC3 (ERCC excision repair 3, TFIIH core complex helicase subunit)
- LIG1 (DNA ligase 1)
- ANKRD61 (ankyrin repeat domain 61)
- RUVBL1 (RuvB like AAA ATPase 1)
- MRPS31P4 (mitochondrial ribosomal protein S31 pseudogene 4)
- TOP3B (DNA topoisomerase III beta)
- MTBP (MDM2 binding protein)
- CDC7 (cell division cycle 7)
- ZNF324B (zinc finger protein 324B)
- ERCC4 (ERCC excision repair 4, endonuclease catalytic subunit)
- ATRIP (ATR interacting protein)
- PALB2 (partner and localizer of BRCA2)
- POLG2 (DNA polymerase gamma 2, accessory subunit)
- MSH6 (mutS homolog 6)
- FANCE (FA complementation group E)
- TDP1 (tyrosyl-DNA phosphodiesterase 1)
- CAD (carbamoyl-phosphate synthetase 2, aspartate transcarbamylase, and dihydroorotase)
- DDX31 (DEAD-box helicase 31)
- FBXO5 (F-box protein 5)
- FIGNL1 (fidgetin like 1)
- DNMT1 (DNA methyltransferase 1)
- CDAN1 (codanin 1)
- MRE11 (MRE11 double strand break repair nuclease)
- ZNF852 (zinc finger protein 852)
- HNRNPA1L2 (heterogeneous nuclear ribonucleoprotein A1 like 2)
- DDX12P (DEAD/H-box helicase 12, pseudogene)
- GEMIN5 (gem nuclear organelle associated protein 5)
- GAPDHS (glyceraldehyde-3-phosphate dehydrogenase, spermatogenic)
- TTF1 (transcription termination factor 1)
- TWNK (twinkle mtDNA helicase)
- FANCG (FA complementation group G)
- PSMC3IP (PSMC3 interacting protein)
- URB2 (URB2 ribosome biogenesis homolog)
- PRKDC (protein kinase, DNA-activated, catalytic subunit)
- ASXL1 (ASXL transcriptional regulator 1)
- HMGXB3 (HMG-box containing 3)
- SPDL1 (spindle apparatus coiled-coil protein 1)
- BORA (BORA aurora kinase A activator)
- POLH (DNA polymerase eta)
- SUV39H2 (SUV39H2 histone lysine methyltransferase)
- HSF2 (heat shock transcription factor 2)
- RFC4 (replication factor C subunit 4)
- MTOR (mechanistic target of rapamycin kinase)
- ZFP69B (ZFP69 zinc finger protein B)
- ZNF280C (zinc finger protein 280C)
- NOP2 (NOP2 nucleolar protein)
- NCAPD3 (non-SMC condensin II complex subunit D3)
- MCM3 (minichromosome maintenance complex component 3)
- MMS19 (MMS19 cytosolic iron-sulfur assembly component)
- MSH2 (mutS homolog 2)
- SLC7A6 (solute carrier family 7 member 6)
- KNTC1 (kinetochore associated 1)
- INCENP (inner centromere protein)
- HROB (homologous recombination factor with OB-fold)
- CCDC138 (coiled-coil domain containing 138)
- TAF1A (TATA-box binding protein associated factor, RNA polymerase I subunit A)
- TOP3A (DNA topoisomerase III alpha)
- ERCC8 (ERCC excision repair 8, CSA ubiquitin ligase complex subunit)
- HEATR1 (HEAT repeat containing 1)
- ELP1 (elongator acetyltransferase complex subunit 1)
- DDX55 (DEAD-box helicase 55)
- MSTO2P (misato family member 2, pseudogene)
- XPO5 (exportin 5)
- FANCB (FA complementation group B)
- ALKBH8 (alkB homolog 8, tRNA methyltransferase)
- RFWD3 (ring finger and WD repeat domain 3)
- RFC3 (replication factor C subunit 3)
- CCDC134 (coiled-coil domain containing 134)
- NOM1 (nucleolar protein with MIF4G domain 1)
- EXOSC9 (exosome component 9)
- CTPS1 (CTP synthase 1)
- WDR76 (WD repeat domain 76)
- SACS (sacsin molecular chaperone)
- ERCC2 (ERCC excision repair 2, TFIIH core complex helicase subunit)
- PFAS (phosphoribosylformylglycinamidine synthase)
- PDCD11 (programmed cell death 11)
- ATR (ATR checkpoint kinase)
- PPAT (phosphoribosyl pyrophosphate amidotransferase)
- RBL1 (RB transcriptional corepressor like 1)
- PMS1 (PMS1 homolog 1, mismatch repair system component)
- NUP188 (nucleoporin 188)
- PMS2P3 (PMS1 homolog 2, mismatch repair system component pseudogene 3)
- NUCLEOLIN (nucleolin multifunctional protein)
- WDR3 (WD repeat domain 3)
- ERCC5 (ERCC excision repair 5, endonuclease)
- RFC1 (replication factor C subunit 1)
- FANCM (FA complementation group M)
- CEP72 (centrosomal protein 72)
- EDRF1 (erythroid differentiation regulatory factor 1)
- PLK4 (polo like kinase 4)
- C5orf34 (chromosome 5 open reading frame 34)
- RAD18 (RAD18 E3 ubiquitin protein ligase)
- FUBP1 (far upstream element binding protein 1)
- RRP1B (ribosomal RNA processing 1B)
- POP1 (POP1 ribonuclease P/MRP subunit)
- POLR1B (RNA polymerase I subunit B)
- TRAIP (TRAF interacting protein)
- MED1 (mediator complex subunit 1)
- CDK5RAP1 (CDK5RAP1 mitochondrial tRNA methylthiotransferase)
- SUPT16H (SPT16 homolog, facilitates chromatin remodeling subunit)
- MKS1 (MKS transition zone complex subunit 1)
- PMS2 (PMS1 homolog 2, mismatch repair system component)
- IQCC (IQ motif containing C)
- NAT10 (N-acetyltransferase 10)
